Phenotype: smooth ascospore wall
Species: Schizosaccharomyces pombe
Database: PomBase single-locus phenotype annotations
Description: A physical cellular phenotype in which the outer surface of the spore wall is smooth, lacking the structures than protrude outward from normal spore walls.
Identifier: FYPO:0007604
Synonyms: smooth spore wall
Parent terms: is a abnormal ascospore wall morphology

Genes whose perturbation gives this phenotype (1):
- crp79 (poly(A)-binding protein Crp79): crp79delta (deletion, microscopy) PMID:33202882
